Organism: Escherichia coli K-12
Source: Gene Ontology annotations
Aspect: molecular function
Evidence codes: IBA biological aspect of ancestor; IDA direct assay; IEA electronic annotation

Genes annotated directly (1):
- thiD: enables, IDA PMID:10075431; IEA; IBA

GO term: phosphomethylpyrimidine kinase activity
Catalysis of the reaction: ATP + 4-amino-2-methyl-5-phosphomethylpyrimidine = ADP + 4-amino-2-methyl-5-diphosphomethylpyrimidine.
Identifier: GO:0008972
Parent terms: is a kinase activity; is a phosphotransferase activity, phosphate group as acceptor
